Transcription factor: HES5 (hes family bHLH transcription factor 5)
Species: Homo sapiens
Database: ChEA3 tissue library, hematopoietic
Content: genes co-expressed with the factor in samples of this tissue

Co-expressed genes (300):
RP4-753D5.3 GUSBP12 RP1-57E3.1 RP13-313G19.2 RP11-27M5.1 AC023449.2 RP11-666O2.5 PABPC1P9 CDV3P1 C17orf78 CTD-2182N23.1 ZNF563 RP11-750I4.2 RP11-420K14.6 CIAO2AP2 RPS7P13 RP11-232L2.1 RP11-31A23.1 CRB3P1 OR8J1 BASP1P1 AC004062.2 C20orf173 TRAPPC13P1 OR2A5
CAPNS1P1 RP11-448N11.3 PSMA6P3 MTND4LP11 RP11-76N22.1 AC063979.1 RP11-231I13.2 MTATP6P21 CHRNG RPL26P20 MYLKP1 SIGLEC30P AC084121.14 RP1-223D17.1 RP11-323C15.1 OR5D15P OR4T1P AC099799.1 RP11-496I2.7 DNAJC19P8 ATG3P1 COX5BP3 RP1-258N20.3 RP11-232D9.2 RP13-13A3.1
AC108032.1 TTLL13 RP11-166N6.1 IGHV3-57 RP13-266I11.1 OR10T2 AC109344.1 POM121L1P AE000660.4 P2RY10BP RP11-94P11.3 MTCO2P11 OR2T11 OR5W2 SNX18P24 TNPO3 RPP40 CTD-2571E19.3 RP11-363E6.1 PTGER4P3 RP11-728L1.1 BRI3BPP1 GULOP PJVK BRF2
POM121L14P CTD-2233C11.3 OR10A6 CHCHD2P4 GAPDHP27 C5orf47 CTC-308K20.4 RPS17P11 HAUS6P3 GTF2A1L PPIL1 SSX4 SSX4B EIF4A1P7 TTYH2 GAPDHP46 RNF185 RP11-974F13.5 MRPS31P5 SSR1P1 MTND4LP26 SRPK2 FAM8A1 GOT1L1 DHX33
CTB-134H23.2 NANOGP2 SNRPCP14 MARS2 TMEM184C CCDC77 RP5-1056L3.3 CTD-3187F8.7 POLR2MP1 AC005786.3 HMGB3P6 RP11-321E2.9 RP13-461N9.2 RP4-730D4.1 SRPK2P1 CTC-429C10.7 TFCP2 RNASE11 RP11-335L23.2 MTATP6P16 HMGB1P15 RP3-522J7.5 RPS3AP14 CSF1 GDPD1
NABP2 CLPB LDHC BTF3P2 CDYL MED11 NADK2 STAM GARIN5B EEF1DP2 RANP1 RP11-266I3.7 AC243945.1 RAET1K VN2R1P MYO16 COL6A6 RPL37AP8 WDR91 CHMP1B2P RP11-467I20.5 RP11-5N19.3 RNASEH1 DERA CCNB1IP1P3
RP3-455H14.1 SLC25A33 ASCL4 RP1-249C1.1 PABPN1L ARPIN-AP3S2 WDR70 RP13-258O15.1 MEP1AP4 HMGCL ARPC3P5 RP11-142L4.3 RP11-344N17.13 VN2R10P RP11-132E11.4 MED28P3 ZBTB4 CEBPZ AC098826.4 NOP56P1 SMCP RP11-297L17.6 RP11-100G15.7 NSMCE4A ZMPSTE24
RP11-582E3.5 PRKAR2B GMPR2 FKBP1B KAT14 CABS1 AC018512.1 OR52N1 ZHX2 ROGDI ARF4P4 KCNQ5 CTNNAL1 RP1-95L4.2 RPL31P28 HES6 TMX2 MTFR1 OR2T33 RNF148 RNF113A RP11-474D14.2 HNRNPA1P17 HMGCS2 PANK2
POLR2M ZFPM1 ATL3 CTD-2318O12.1 CT47A11 MGLL CTC-260E6.2 RP11-98J23.1 MTHFD1 NOL8 KIF26B SUMF2 H2AB1 RP1-159M24.1 RP11-293I14.2 RP11-291H24.1 RP11-468E2.1 RP11-415I12.1 FLRT1 SPIN2A SNRPCP10 RP11-344P13.3 NUDT8 CCDC107 RP11-216N14.10
AKR1E2 CTD-2576D5.3 CTD-2517O10.5 RP11-432I13.5 TAS2R18P OR7E25P NT5C3A GSTZ1 RP5-1189B24.1 RP11-326C3.4 SLC25A10 ARFIP1 RP4-736I12.1 LYRM4 MZT1 B4GAT1 OR11L1 CMBL RP11-684B2.3 RP9 AP000889.2 F2R RPSAP39 POLR2H PPP1R11
GSKIP TPI1P2 MICAL2 DTX2P1 NLK RP11-379B18.1 ZDHHC2 USP17L21 SEMA3G LL0XNC01-131B10.2 APH1B RPL23AP8 ADAD1 RP11-432M8.14 CPSF2 YWHAEP7 RPL23AP41 CTD-2299E8.1 NIP7 RP13-512J5.1 SMIM15 COCH PLXNC1 AC104389.31 TP53RK
MBD4 CNRIP1 NUP37 TASOR CGREF1 TRIM39 CEP170P1 PPME1 RP11-112N23.1 TOPORS AC114776.1 SDSL SLC6A5 RP11-672F9.1 SLC5A6 QRSL1P1 RP11-83M16.3 RPL23AP77 AC093142.2 RPL17P25 ACTBP7 TLR9 PALS2 FNDC10 BRAFP1
